# GPR155

Organism: Homo sapiens
Source: Enrichr library Enrichr Submissions TF-Gene Coocurrence
Set type: genes that most often occur with a transcription factor in gene lists submitted by users
Resource: http://amp.pharm.mssm.edu/Enrichr

Genes (299):
ABAT, ABCA1, ACSL1, ADAM19, ADD3, AHNAK, AHR, AKT3, ALCAM, ALDH1A1, ALDH6A1, ALDOC, ANK1, ANK2, ANK3, ANTXR2, APOE, AQP1, ARHGAP18, ARHGEF3, ARID5B, ARL4C, ARRDC3, ATF3, ATP1B1,
ATP2B4, ATP8A1, ATXN1, AURKB, BCL2, BCL6, BHLHE40, BTG1, BTG2, C3, CA2, CACNA1A, CADM1, CAMK1D, CAMK2N1, CAT, CCN2, CCND2, CCNG2, CD200, CD36, CD44, CD82, CD9, CDC42EP3,
CDKN1A, CELF2, CELSR1, CFH, CHD6, CHEK2, CITED2, CKB, CLU, COLEC11, CPEB4, CPM, CPT1A, CREBRF, CRIM1, CRYAB, CTDSP2, CTSB, CTSC, CXCL10, CXCL12, CXCR4, CYFIP2, DBP, DDIT4,
DDR2, DHRS3, DLC1, DNPEP, DOCK10, DOCK4, DOCK9, DPP4, DPYSL2, DUSP1, DUSP6, EGR1, EGR2, EGR3, ELOVL6, ENC1, ENDOD1, ENPP2, EPAS1, EPHA4, EPHX1, ERRFI1, F2R, F3, FADS1,
FANCA, FBLN5, FBN1, FBXO32, FGFR1, FGL2, FMO4, FN1, FOS, FOSL2, FRY, FYN, FZD9, GADD45B, GAS7, GASK1B, GATM, GBP2, GBP3, GDF15, GLRX, GLUL, GNG2, GPCPD1, GPX3,
GSN, HBEGF, HECA, HHAT, HLF, HOOK1, HOOK2, HSPA4L, HTRA1, ICAM1, ID2, ID3, IFI44, IFIT2, IFIT3, IGF1, IGFBP3, IGFBP4, IGFBP5, IL6ST, IL7R, INHBA, INSIG1, IQGAP2, ITGA4,
ITGA6, ITM2C, ITPR1, JUN, JUNB, KCTD12, KLF2, KLF9, KLHL24, LGALS1, LGALS3, LGALSL, LIFR, LMO2, LMO7, LPAR1, LPL, LRIG1, MAF, MAFB, MAN1C1, MEF2C, MERTK, MGLL, MLF2,
MMD, MME, MRTFA, MTSS1, MXI1, NCOA3, NDRG1, NEDD4L, NFIA, NFIL3, NIBAN1, NPPC, NR3C2, NR4A1, NR4A2, NREP, NRP1, NRP2, P4HA1, PAG1, PAM, PARM1, PCDHB16, PDCD4, PDE2A,
PDE4B, PDPK1, PFKFB3, PGM2L1, PHLDA1, PIGU, PIK3IP1, PIK3R1, PLCB1, PLPP3, PLXDC2, PLXNC1, PMEPA1, PMP22, POLR2D, PPP1R16B, PRG2, PRKCB, PRKCSH, PRNP, PSAT1, PSD3, PTP4A3, PXDN, RASGRP1,
RETREG1, RGL1, RGS2, RIPOR2, RORA, RRAGD, S1PR1, SAMD9L, SAT1, SATB1, SELENOP, SEMA3C, SEMA6D, SERPINB8, SERPINE2, SESN1, SESN3, SGK1, SGK3, SH3PXD2A, SLC2A3, SLC40A1, SLC46A3, SLC4A4, SLC8A1,
SMIM29, SOAT2, SOCS2, SORBS1, SORBS2, SORL1, SORT1, SPARC, SPP1, ST3GAL5, ST6GAL1, ST8SIA4, SULF2, SYNE1, SYNPO, SYNPO2, SYTL2, TCF4, TCP11L2, TENT5C, TGFBI, TGFBR3, TGM2, THBD, THBS1,
TIMP2, TIMP3, TINAGL1, TMCC3, TMOD2, TNC, TNFAIP3, TNFSF10, TNS1, TRAF3, TSC22D3, TSPAN13, TXNIP, USP2, VCAN, VEGFA, VIM, VLDLR, VSIG2, YPEL2, ZBTB20, ZEB1, ZEB2, ZFP36L1
